# 15906272-Table4

Organism: Homo sapiens
Source: Harmonizome dataset GeneSigDB Published Gene Signatures
Set type: PubMedID
Association: gene-PubMedID associations by PubMedID of publication reporting gene signature
Measurement: association by data aggregation

Genes (37):
- H3C2 (H3 clustered histone 2)
- LDHA (lactate dehydrogenase A)
- CAVIN3 (caveolae associated protein 3)
- FAM162A (family with sequence similarity 162 member A)
- SLC6A2 (solute carrier family 6 member 2)
- LGALS3 (galectin 3)
- KRT19 (keratin 19)
- RNPEPL1 (arginyl aminopeptidase like 1)
- C3 (complement C3)
- PLEC (plectin)
- NDUFV3 (NADH:ubiquinone oxidoreductase subunit V3)
- GALK1 (galactokinase 1)
- GRHPR (glyoxylate and hydroxypyruvate reductase)
- KDELR3 (KDEL endoplasmic reticulum protein retention receptor 3)
- NDRG1 (N-myc downstream regulated 1)
- TPI1 (triosephosphate isomerase 1)
- CSRP3 (cysteine and glycine rich protein 3)
- PFKL (phosphofructokinase, liver type)
- CAPG (capping actin protein, gelsolin like)
- BNIP3 (BCL2 interacting protein 3)
- PIGQ (phosphatidylinositol glycan anchor biosynthesis class Q)
- ALDOA (aldolase, fructose-bisphosphate A)
- USE1 (unconventional SNARE in the ER 1)
- AK4 (adenylate kinase 4)
- ALDOC (aldolase, fructose-bisphosphate C)
- PGM2 (phosphoglucomutase 2)
- PDK1 (pyruvate dehydrogenase kinase 1)
- PGK1 (phosphoglycerate kinase 1)
- SPRR1A (small proline rich protein 1A)
- P4HA2 (prolyl 4-hydroxylase subunit alpha 2)
- HK2 (hexokinase 2)
- GYS1 (glycogen synthase 1)
- HIGD1A (HIG1 hypoxia inducible domain family member 1A)
- PFKP (phosphofructokinase, platelet)
- EGLN1 (egl-9 family hypoxia inducible factor 1)
- KRT17 (keratin 17)
- RHOA (ras homolog family member A)

Study: PMID:15906272
Link: http://genesigdb.org/genesigdb/signaturedetail.jsp?signatureId=15906272-Table4
